Gene set: Ectodermal Dysplasia
Species: Homo sapiens
Database: Harmonizome dataset DisGeNET Gene-Disease Associations
Description: Ectodermal dysplasia is a group of conditions in which there is abnormal development of the skin, hair, nails, teeth, or sweat glands. (Human Phenotype Ontology, HP_0000968)
Link: https://www.disgenet.org/browser/0/1/0/C1720965
Set type: disease
Association: gene-disease associations curated from genetic association studies
Measurement: genetic association by data aggregation from genome-wide association and other genetic association studies

Genes (86):
KDF1 NFKBIA ASCC1 EDAR KRT19 DLX3 TAB2 NR2C2 STIM1 EDA2R FOXI2 CDH3 IKBKG CD40 IFNG FNDC3A SLC17A5 KRIT1 RAC1 KRT85 BMS1 KRT74 RPE65 MBTPS2 CYBB
ODC1 FN1 TRAF3 MAP3K7 PAX9 NECTIN1 DSP NCF1 SMARCAD1 TSPEAR TRAF6 IFT43 NECTIN4 EVC PKP1 KLF4 NLRP1 EDARADD ORAI1 EDA EVC2 KRT14 CALM1 ARHGEF7 IFT122
NFKB1 DHX40 KREMEN1 GCA TNF RHOA CHUK ACACA GJB6 CAMKMT TP63 WNT10A CALM3 NFKB2 HOXC13 WDR35 CALM2 CDC42 CKAP4 ITGB4 AXIN2 PERP CD38 WDR19 SNAI1
ITCH DNMT3B UVRAG CTNNB1 GJA1 JAG2 EGF TWIST2 GJB2 LYZ CLPB
